# abnormal hypoglossal nerve morphology

Organism: Mus musculus
Source: Mouse Genome Informatics, Mammalian Phenotype annotations of single-gene genotypes

any structural anomaly of the motor nerve which innervates all the intrinsic and all but one of the extrinsic muscles of the tongue

Genes whose perturbation gives this phenotype (9):
- Sall3 (spalt like transcription factor 3): Sall3<tm1Apm>/Sall3<tm1Apm> PMID:15282310
- Cdk5 (cyclin dependent kinase 5): Cdk5<tm1Kul>/Cdk5<tm1Kul> PMID:8855328
- Mnx1 (motor neuron and pancreas homeobox 1): Mnx1<tm2Tmj>/Mnx1<tm2Tmj> PMID:10482234
- Erbb2 (erb-b2 receptor tyrosine kinase 2): Erbb2<tm1Gne>/Erbb2<tm1Gne> PMID:9362461
- Reg2 (regenerating islet-derived 2): Reg2<tm1Lchr>/Reg2<tm1Lchr> PMID:18678917
- Hrk (harakiri, BCL2 interacting protein (contains only BH3 domain)): Hrk<tm1Nnz>/Hrk<tm1Nnz> PMID:15084651
- Nrg1 (neuregulin 1): Nrg1<tm1Gne>/Nrg1<tm1Gne> PMID:9362461
- Arhgap35 (Rho GTPase activating protein 35): Arhgap35<tm1Jset>/Arhgap35<tm1Jset> PMID:11283609
- Cln8 (CLN8 transmembrane ER and ERGIC protein): Cln8<mnd>/Cln8<mnd> PMID:3783318

Further genes annotated to more specific terms (41):
- Actn4 (actinin alpha 4)
- Atg16l1 (autophagy related 16 like 1)
- Auts2 (autism susceptibility candidate 2)
- B9d2 (B9 protein domain 2)
- Brd2 (bromodomain containing 2)
- Capza2 (capping actin protein of muscle Z-line subunit alpha 2)
- Cbx6 (chromobox 6)
- Cfap53 (cilia and flagella associated protein 53)
- Chtop (chromatin target of PRMT1)
- Cirsr (corepressor of RBPJ and splicing regulator)
- Cmip (c-Maf inducing protein)
- Cog6 (component of oligomeric golgi complex 6)
- Crim1 (cysteine rich transmembrane BMP regulator 1)
- Cyp11a1 (cytochrome P450, family 11, subfamily a, polypeptide 1)
- D930028M14Rik (RIKEN cDNA D930028M14 gene)
- Dbn1 (drebrin 1)
- Dhx35 (DEAH-box helicase 35)
- Flvcr2 (feline leukemia virus subgroup C cellular receptor 2)
- Fut8 (fucosyltransferase 8)
- Gm5544 (predicted gene 5544)
- H13 (histocompatibility 13)
- Hmgxb3 (HMG box domain containing 3)
- Kifbp (kinesin family binding protein)
- Ltap1 (lipid transport auxiliary protein 1)
- Morc2a (microrchidia 2A)
- Nsun2 (NOL1/NOP2/Sun domain family member 2)
- Polb (polymerase (DNA directed), beta)
- Prmt7 (protein arginine N-methyltransferase 7)
- Prrc2b (proline-rich coiled-coil 2B)
- Psph (phosphoserine phosphatase)
- Rpgrip1l (Rpgrip1-like)
- Setd5 (SET domain containing 5)
- Sh3pxd2a (SH3 and PX domains 2A)
- Slc20a2 (solute carrier family 20, member 2)
- Smg9 (SMG9 nonsense mediated mRNA decay factor)
- Ssr2 (signal sequence receptor, beta)
- Traf6 (TNF receptor-associated factor 6)
- Tulp4 (TUB like protein 4)
- Unk (unkempt family zinc finger)
- Xpnpep1 (X-prolyl aminopeptidase (aminopeptidase P) 1, soluble)
- Zmynd11 (zinc finger, MYND domain containing 11)

Identifier: MP:0001076
Synonyms: abnormal CN-XII morphology
Parent terms: is a abnormal cranial nerve morphology
Child terms with annotated genes: thin hypoglossal nerve (18); absent hypoglossal nerve (18); abnormal hypoglossal nerve topology (31)
